Organism: Homo sapiens
Source: Harmonizome dataset GO Biological Process Annotations 2023
Set type: biological process
Association: gene-biological process associations from curated gene annotations
Measurement: association by literature curation

Genes (76):
- NOTCH1 (notch receptor 1)
- RBPJ (recombination signal binding protein for immunoglobulin kappa J region)
- VWC2L (von Willebrand factor C domain containing 2 like)
- FSTL1 (follistatin like 1)
- NUMA1 (nuclear mitotic apparatus protein 1)
- SMAD7 (SMAD family member 7)
- SFRP4 (secreted frizzled related protein 4)
- WNT1 (Wnt family member 1)
- HIPK2 (homeodomain interacting protein kinase 2)
- PCSK6 (proprotein convertase subtilisin/kexin type 6)
- SMAD4 (SMAD family member 4)
- BAMBI (BMP and activin membrane bound inhibitor)
- SULF1 (sulfatase 1)
- SMURF1 (SMAD specific E3 ubiquitin protein ligase 1)
- TFAP2B (transcription factor AP-2 beta)
- CRIM1 (cysteine rich transmembrane BMP regulator 1)
- SCUBE3 (signal peptide, CUB domain and EGF like domain containing 3)
- CHRD (chordin)
- KCP (kielin cysteine rich BMP regulator)
- FSTL5 (follistatin like 5)
- BMPER (BMP binding endothelial regulator)
- VWC2 (von Willebrand factor C domain containing 2)
- FST (follistatin)
- XIAP (X-linked inhibitor of apoptosis)
- CDH5 (cadherin 5)
- SMAD2 (SMAD family member 2)
- FOXD1 (forkhead box D1)
- FBXL15 (F-box and leucine rich repeat protein 15)
- CER1 (cerberus 1, DAN family BMP antagonist)
- BMPR2 (bone morphogenetic protein receptor type 2)
- SORL1 (sortilin related receptor 1)
- TBX20 (T-box transcription factor 20)
- TRIM33 (tripartite motif containing 33)
- BMP4 (bone morphogenetic protein 4)
- GREM1 (gremlin 1, DAN family BMP antagonist)
- SOSTDC1 (sclerostin domain containing 1)
- SKIL (SKI like proto-oncogene)
- ELAPOR2 (endosome-lysosome associated apoptosis and autophagy regulator family member 2)
- SKOR2 (SKI family transcriptional corepressor 2)
- DLX1 (distal-less homeobox 1)
- GPR155 (G protein-coupled receptor 155)
- RBPMS2 (RNA binding protein, mRNA processing factor 2)
- GDF3 (growth differentiation factor 3)
- SMURF2 (SMAD specific E3 ubiquitin protein ligase 2)
- SPART (spartin)
- LEMD3 (LEM domain containing 3)
- UBE2D3 (ubiquitin conjugating enzyme E2 D3)
- ARK2C (arkadia (RNF111) C-terminal like ring finger ubiquitin ligase 2C)
- FSTL4 (follistatin like 4)
- ITGA3 (integrin subunit alpha 3)
- TWSG1 (twisted gastrulation BMP signaling modulator 1)
- UBE2D1 (ubiquitin conjugating enzyme E2 D1)
- NOG (noggin)
- HES5 (hes family bHLH transcription factor 5)
- ENG (endoglin)
- SOST (sclerostin)
- SKI (SKI proto-oncogene)
- SMAD6 (SMAD family member 6)
- UBE2O (ubiquitin conjugating enzyme E2 O)
- DAND5 (DAN domain BMP antagonist family member 5)
- FSTL3 (follistatin like 3)
- ACVRL1 (activin A receptor like type 1)
- TNFAIP6 (TNF alpha induced protein 6)
- CHRDL2 (chordin like 2)
- CCNA2 (cyclin A2)
- GDF5 (growth differentiation factor 5)
- CRB2 (crumbs cell polarity complex component 2)
- NBL1 (NBL1, DAN family BMP antagonist)
- SOX11 (SRY-box transcription factor 11)
- PPARG (peroxisome proliferator activated receptor gamma)
- LRP2 (LDL receptor related protein 2)
- TMEM53 (transmembrane protein 53)
- SKOR1 (SKI family transcriptional corepressor 1)
- ZNF423 (zinc finger protein 423)
- CAPN5 (calpain 5)
- CHRDL1 (chordin like 1)

Gene list: regulation of BMP signaling pathway
Any process that modulates the frequency, rate or extent of the activity of any BMP receptor signaling pathway. (Gene Ontology, GO_0030510)
Link: http://amigo.geneontology.org/amigo/term/GO_0030510
